# palmitoyl-CoA ligase activity

Organism: Macaca mulatta
Source: Gene Ontology annotations
Aspect: molecular function
Evidence codes: IEA electronic annotation

Catalysis of the reaction: ATP + palmitic acid + CoA = AMP + diphosphate + palmitoyl-CoA.

Genes annotated directly (3):
- ACSL4 (acyl-CoA synthetase long chain family member 4): enables, IEA
- SLC27A4 (solute carrier family 27 member 4): enables, IEA
- ACSL3 (acyl-CoA synthetase long chain family member 3): enables, IEA

Identifier: GO:0090433
Synonyms: palmitoyl-CoA synthetase activity
Parent terms: is a long-chain fatty acid-CoA ligase activity
